H3K79me2 fibroblast of lung hg19
Homo sapiens, Enrichr library ENCODE Histone Modifications 2015

Set type: genes marked by a histone modification in a cell type, from ChIP-seq
Resource: http://genome.ucsc.edu/ENCODE/downloads.html

Genes (1999):
SPAG5 LRRC8E CYB561A3 GNAS-AS1 MIR20A ZDBF2 DHRS4 MTOR MRM3 TMEM53 NOC4L ZNF398 TRIM61 BRAP DHX37 C19orf47 NDUFS8 ERCC3 ZNF658 EFHC1 RNF113A CTPS2 ACSS3 C1orf56 MRPS23
WDPCP CDR1 SNORA71A SNORD104 LOC653513 SNHG32 SNORD33 LINC00339 ZNF701 UFC1 DEPDC5 MIR3180-2 SNHG5 GAA LIMA1 TMEM167A MIR4745 VCF2 RPL15 KCTD2 H2BC5 JMJD7-PLA2G4B LOC100859930 ZNF559-ZNF177 CSKMT
MIR629 ZNF227 ZBTB37 CTF1 LOC100130855 RFLNB NR1H3 MIR4633 PPIL3 ALAS1 RUSF1 SUPT7L TRMT2B AMN1 DENND6B ZNF561 TIGD7 FBRS CCDC137 PCDHGC4 SMPD1 RMND5B SNORA10 MTX3 GRPEL2
CCDC124 LOC100128252 PPCS SNORA28 PCDHGA11 SNF8 SNORD48 ZBTB4 SLC7A5P1 IL17RC MTFP1 LPCAT4 SNORA81 APOBEC3F CHST10 SNORD100 ZNF266 CDKL1 ATP5PD TPCN1 MAGEH1 ULK1 TMEM216 PSTPIP2 HAUS1
GDPGP1 MTRNR2L2 UBL7 TEN1-CDK3 CUEDC2 MPI MRPS12 CPS1 ARL2 SIRT2 COQ3 ZNF846 METTL27 RIC8A LOC100505687 ZNF222 SLC35G1 SNORD50B LOC219347 CCDC87 AQP11 SPESP1 THG1L FAM43A IFI27L2
PGM5P2 SUPT4H1 SUGT1P1 GLIS1 POU6F1 ATP8B2 EIF2D LANCL1 GEMIN6 FOXD2 SNTA1 BOLA3 CLBA1 ZSCAN29 SLC9A9 CAD LOC100129845 OPA3 LYSET POLH MED29 DPY30 XRCC4 DYNLT2B CNTNAP1
WDR19 GALNS RBM42 CBY1 UBXN8 MED18 BLVRB ALG9 TOB1 PHOSPHO2-KLHL23 FBF1 MOAP1 TUBE1 ARID3B MIRLET7C TMCC1 TMEM219 IFITM1 GINS2 SNORA16A PARP6 RPL4 BBLN FAM86HP RAD9A
TCEAL7 LOC100505795 CCDC61 TMEM192 H2BC9 PPM1M PEX5 MED20 ZXDA MMAB CRK MTMR14 TRAPPC2B BCKDHB THAP7-AS1 MIR3944 PAN2 TSGA10 ZNF493 SPAG5-AS1 SNORD42B LINC00467 FARS2 HIRIP3 MIR32
SLC31A2 TCEAL1 ZNF689 NME7 GPR75-ASB3 BICRAL GSTT1 ALKBH6 PLXNB3 LOC284801 C20orf144 LOC220729 ORC1 HDAC11 PMAIP1 DGCR6L TMEM72-AS1 SLC25A5-AS1 ELMOD3 UNC45A TCOF1 PRPSAP2 ZNF785 TAPBPL CHCHD5
IGHMBP2 CCDC83 PLA2G6 ALKBH4 EIF1AD NRIP3 YEATS4 GET3 SNORD72 SGF29 MIR335 GTF2H2C ARHGEF40 LOC652276 ITPR2 LCA5 GATB AHSA1 DDX12P SNORA11B MMUT FAHD1 MIR1282 ZNF32 CCDC169
PPIL6 TCTN1 EEF2KMT EIF3G MCEE HSD3B7 UBE3D SLC25A12 PMF1-BGLAP STX5 ZNF17 MICAL2 HEMK2 SLC15A3 OCIAD2 ALG6 ZNF333 ZNF230 TACO1 KCTD13 ZNF181 ANGPTL1 SH3TC1 GPRASP2 SDSL
ZNF234 LOC100506385 COQ5 TUBA1B NT5C3B USB1 ECHDC2 PHOSPHO2 SDHAF1 ZC3H10 MIR127 ZNF699 LOC100506874 GNPDA1 ITM2C B4GALT4 HMGCL EOLA2 C3orf18 FLJ35024 LOC728640 GDF15 ALG2 ZNF764 MIR1915HG
POP4 GLI4 FCHSD1 LEKR1 R3HDM4 LOC654433 GALNT1 LDHAL6B PLPPR2 TMEM106C POLE CD24 MIR19B1 SPAST NTPCR RETSAT DHX38 WDR44 EOLA1 ERGIC3 SLC52A2 SLX1A DTD1 LINC00327 EFS
CYBA RNF214 OXTR LOC554206 TMCO4 NHLRC1 KCNJ2-AS1 SMIM20 ZNF432 HCG11 FBXO21 MMACHC ZNF517 MIR3180-1 TROAP ZNF613 NAT9 GIN1 NLRP1 CHML THYN1 LOC100192204 FBXL22 SLC35D4 CDK11A
PMS2P1 ALG8 ZNF814 WDR76 ACYP2 SNORD93 IL1R1 B9D2 WDR18 TMT1A PLD3 BAALC SYVN1 MTMR9LP TMEM45A SLC38A7 TRMT1L SRM FBXL8 SYDE1 HYOU1 SP2 KMT2D ZNF407 IL10RB
MIR22 HYAL3 SLC60A2 MIR4498 BSCL2 RNF103-CHMP3 ZNF471 TRIM45 VPS9D1 ZNF319 PAICS LOC100272228 BRCA1 SNORA61 RAVER1 LOC100131733 MIR4254 LOC151534 PIGO SLC27A4 YIPF3 PRKG2 TUBGCP4 CITED2 MON1A
ATG4D IFT20 ASAH2B NEMP2 LOC729156 NUDT22 TIMMDC1 DCXR ANGPTL5 LOC100289341 SSR4 WBP2 RPL23A MYG1 TTC27 NUBP2 PPIEL MAPK9 GNRHR2 TP53I3 SHKBP1 SLC26A2 LOC100288432 LOC100507032 PMF1
ZNF169 ZNF671 DGKA CSTF2 GPRASP3 TRIM5 LURAP1 LCMT2 SNAPC4 ZWILCH ZNF382 SLC25A20 CIMIP6 WBP1 MBLAC2 ABHD18 ULK3 IFT22 ZFP28 ZNF18 BLOC1S1-RDH5 PRUNE1 UXT CEP70 MCM3AP
SNORD105 SNORD46 NAGA SLC8B1 LOC158376 MIGA2 C21orf91-OT1 MIR604 SPRY4 KCTD17 LOC81691 ZNF101 HACL1 ZNF425 LRRC45 TINAGL1 BCS1L PHB2 ENKD1 DHRS1 CENPI MPST NDUFAF8 IDNK RRN3P3
SHPK CCDC146 C14orf93 ZSCAN23 ZNF483 GSS E2F8 ZNF584 MRPS7 DHODH SPACA6 DNAJC9 YIPF1 SNORD73A IQCK CENPL PLSCR3 TPMT CHLSN TXNL4B STXBP1 BOLA3-DT DLAT RUNX1 SNORA27
PIGX MRI1 FPGT-TNNI3K RABEP2 DNAJC4 WHAMMP3 CAPG ZMAT5 ITGB3 ASB13 LOC730668 SERP2 CAMTA2 POLR2A SLC13A3 DNAJC16 MRPL54 MIR550B1 ASB16-AS1 SPATA25 MIR1184-2 TAF6 PIK3R2 LOC100652768 EVL
C1orf50 ZNF585B C20orf96 BCAS2 NOP16 USP27X LOC646851 SETMAR GM2A LOC641298 ALDH16A1 LIAS DDX11 SLC25A19 QARS MIR99A MIRLET7D ECHS1 UBA7 FLJ40852 FDX2 NUDT18 CYGB SRRD MAPK7
CIBAR1 OXLD1 ZBTB11 LOC100499489 DUSP16 H4C5 WDR70 JMJD8 RHBDD1 OSBPL1A NRBP2 LOC100506190 APEH CORO6 MRPS11 MRM2 SLC35A4 CENPP IQCC MIR4657 SEPSECS ZNF619 CRTC1 LOC100506469 MIR330
TAF6L ACAD8 ZNF433 C8orf48 SNORD87 ETFB ARRDC2 PITPNC1 FANCB VPS36 GPR180 LOC642236 SMIM26 NDUFAF1 B4GALT2 SLX1B-SULT1A4 ERMARD LOC440288 MIR2277 DDX60 LRRC24 HARS2 MIR4646 GABPA MRPL28
WASHC3 BORCS7 PABPN1 PSMG3-AS1 LRRIQ3 SPATA6 MRPL49 HROB CIZ1 TMEM205 PLEKHM1P1 SNORA71E UNK TRAPPC2L FAIM IFT88 TBC1D32 ZNF829 CFAP300 P3H1 MIR3656 RNU6ATAC TIMM23 TYW1 NUP88
ABCD4 SRP14 ZRSR2 TMEM101 ATXN7L3 SCRN2 CENPS IFT172 RHBDF1 MIR152 MRTO4 WDR12 PXMP2 ASMTL-AS1 ALKBH2 ZNF347 SPATC1L BCAT2 LOC100288069 LOC158572 ZNF70 TP53I13 PRPF4 PRXL2A FAM216A
KRI1 LRWD1 FLAD1 ZNF528 POLR2J4 GEMIN2 DYNC2I1 GLUD1 BRCC3 PPAT SUPT3H DHTKD1 METTL25 APBA3 PODNL1 TST POFUT3 GPAM ZNF527 PMS2P5 LRRCC1 BOLA1 INO80E CBX8 PNPO
DGKE DDX60L CEP78 DNAAF1 ANTKMT SNORD114-7 PIGT MYBL2 LACC1 MIR4519 BLOC1S1 LOC100133445 PHKA2 STX1B DNAJC27-AS1 COMMD1 COG7 PTGR2 LOC100130950 COL5A3 SNORD15B EIF1AY CETN3 MRPL16 GCSH
C2orf42 DOT1L DNAJC24 CMTM4 DNAJC18 PDIK1L INPP5B NUFIP1 NUP188 AP4B1 IDI1 ZNF461 RAB36 BBS5 SPIN3 BLZF1 TUFM TOR1B SLC38A12 SMIM8 PJA1 CHAC1 ATP5F1A TNFAIP1 EDEM2
PSMB6 PSME3 CCP110 MIR553 DNAH3 CTNNBIP1 CTNS LIG1 PIERCE2 CYB5R1 DOP1B PILRB DTX4 TMEM231 ASPHD1 C2CD3 CIB1 SMAGP TXLNGY NMNAT1 ACOX1 GRIPAP1 AGBL3 RFXANK NUBPL
WDR90 ATG2A PORCN CIDECP1 NIPSNAP1 ARL6 APOBEC3C DHRS4-AS1 GAS5 GCAT JRKL ROCK1P1 ZNF850 SEMA3B ASL PINK1 ZNF358 ZFP1 ECI2 DNAJA1 SNORD83A DUS2 SAXO6 GPN3 TXN2
HACD4 NIPAL2 DPP4 KAT14 ANGPTL4 CCDC82 POLR1C BBS1 NSMF ZNF777 KLHL27 EMC1 MMP17 ARMC7 IPMK MIR744 LOC100507392 SNORA80B C1RL-AS1 ALG10 TMSB15B FTL PRXL2C LOC642361 IL11RA
POLL LOC401431 SNORA68 C4orf46 XPC LINC00685 TRAIP LOC100506660 MUTYH NECAB3 PABIR3 PLEKHM3 LOC96610 NSL1 FOXP1 C12orf43 NEU1 ACOT2 MED24 CBR3 BCKDHA SCLY STX8 BORCS8-MEF2B RCC1L
APH1B PHETA2 GPRIN1 ZFP82 MLPH HDDC3 RNF123 ENO3 H4C8 LOC645513 TBL3 ZNF594 NAGPA LIPT1 ZIK1 CEP57 LMLN MIR4730 COG6 TBC1D13 ATP9A DPCD USP28 DPH6 ANGPTL3
NDUFS7 SPATA20 MIR19A TMEM38B ANKZF1 SLC25A39 ASCC1 AP4E1 YBEY RBM48 VPS11 SCARNA9L FLJ41484 FAU TMED8 ATG10 RPPH1 FAM135A LOC100133091 RPAP1 ARMCX6 BDH2 ZNF836 POLR2G BCDIN3D
PARP9 PGM1 RRAGB FIBIN SNORD38A NINL RFX2 IFT56 LINC00475 ZNF747 PDXDC2P BRME1 RRAS MIR1184-1 SPEF2 PDCD2L ANKRD30BL SBDS SNORD35B BBS9 BUD23 TRMT112 SAT2 LOC148189 SCARNA16
TADA2A SPATA7 TMEM140 ESM1 HMOX2 STK16 IDS ZNF480 ERAP2 UBIAD1 MIR3124 POGLUT1 PER3 COA3 NEFM MVK WDR45 XAB2 PBX2 SCAND1 RPP25L C8orf33 UBR7 IRF7 SLC16A6
MTCP1 FBXL19 MT1E JKAMP MIR194-1 C1orf74 PLPP7 IQCE LOC100507589 MYL12B SPIN2B TWNK POP5 TMEM147 H1-10-AS1 PIDD1 MRPL9 NCAPD3 METTL2A MIR140 APOL1 DCLRE1B ZNF717 NIPA1 NME6
AUP1 SNORA14A RABL2B ZNF470 PHYH TRAPPC4 H3C8 ASAP3 TMEM88 TMEM256 STARD9 BAALC-AS2 MBLAC1 THBS3 MKNK1 ZNF502 ETF1 AMZ2 TMX4 ZNF614 NT5DC1 PRPF31 ZFAND1 ZNF566 SLC39A3
ZNF75A SV2A PAXX IFTAP PSG4 BECN1 UAP1 ANKAR SPRED3 KRT10-AS1 ZNF440 TMEM171 IFT27 TMEM134 TMEM117 RCN3 ADAMTS13 CRADD UTP20 ZNF783 LOC439994 NUDT1 ZNF579 DTD2 GTF2H2C_2
SNORD32A RRN3P1 LOC100128398 RPS21 SNORD10 TMEM62 ZNF709 ARHGAP42 SDHC SNORA33 RPS26P11 PLPP6 TRIM46 ZNF615 SNHG7 CCS ZNF844 CCDC138 SRGN ATG2B CCDC15 NOL8 SORD DYNC2LI1 KIF27
DRC9 ANKRD26 ATP5MK PIGM KRT8 PHF11 SSBP1 GON7 HARS1 ZNF529 NFKBID EXO5 MIR3936HG LOC728752 TIMCC CSTPP1 UQCRH CCDC167 ACAA1 DMAC2L WASHC2C FAM185A KIF3B KCTD21 UBL5
ARSA DMAP1 RABGGTA FAM89B DNAJC9-AS1 FGGY DNAJC10 BTN2A2 MVB12B SECISBP2 KMT5C MLKL ING4 SERPINB8 ADHFE1 METTL17 NAPRT GPALPP1 AGFG2 CWF19L1 NQO2 PPP6R2 QTRT1 CYP2U1 LOC100134868
PER1 DHCR7 ANGPTL7 FAM220A L3HYPDH HSD17B10 ZNF10 FIBP HSPA1L ST20-MTHFS EPM2A CEP41 GINS4 NDUFA1 NR2C2AP ZNF555 PRDM2 CLN3 CLEC2B TP53TG1 S100A4 CDC26 PPOX SNORD18A NDUFA7
OAZ3 MTX1 TMED1 ANKRD44 C18orf32 ATP5F1E DCDC1 SEC11C MIR3193 SLC25A16 DTL TOR1A SELENOO SNORD82 ZNF593 GRPR LOC284440 NUDT15 LETM2 RRP12 MAN2A2 MT1L LIAT1 MPV17 LOC339874
TTC31 DBI MECR TAF12 VKORC1L1 GTF2E1 ZNF155 ARAF DNAL4 ZFP90 SNX15 QNG1 YPEL3 SESN3 CRYM CC2D1A RBAK ZNF408 MTMR11 MIR4768 RTL8B NT5C SLC12A6 SNORA17A SDHD
DOK1 THAP5 ZFTRAF1 AFG1L ACER3 TMTC2 UEVLD SLC22A23 SNORD21 LOC728190 NUDT16 LOC728743 JMJD7 MRPL4 MR1 TIPE1 TIRAP LINC00102 CD320 LRRK2 NOTCH3 PEX10 SCML2 HTRA2 DNAJC27
TMEM138 UBTF SNORD45B TEKT4P2 PARS2 TARS2 PEX39 TMEM70 THOC5 RPP40 WRAP73 HPS4 SRD5A3 MIR4691 MIR130B HMG20B LOC285540 PRDX6 MCRS1 ALG12 MLLT11 PIH1D1 CHKA MIR3648-1 LZIC
RRN3 DUSP4 MIR301B CCDC142 SERPINB2 CENPS-CORT COPZ2 PRECSIT PIK3IP1 PARP2 DHRS7B GRN ZNF546 SCNM1 TRADD LDAH SNORA50C FAM229B CFAP299 EMC3 FES GLYCTK HSD52 FASTKD1 CCDC134
CCDC34 GTF2IRD1 PGPEP1 LOC100630923 ACY1 LOC100144603 SYDE2 MCOLN1 DET1 PMS2P4 SLC67A1-AS KCNJ2 DOLK CLDN20 GLRB TATDN3 TRIM14 NAXE TTC12 FAM234B IRF3 MPHOSPH10 LOXL3 RABEPK SLC38A9
ZNF223 GLMN MIR1539 SNORD95 FGF14-IT1 ZNF345 KDM2B WASHC2A H3C10 PPIF TAS2R19 MIR100 SNORD25 STEAP1 SLC12A9 TMEM107 GBP2 PCSK7 ALG10B SPOUT1 MIR92A1 FAM174A PRIM1 DDX28 BPHL
KDM1B GTF3C3 POLN PHB1 DNTTIP1 CEP19 DNAJA3 ITFG2 PRDX2 MIIP LPCAT3 SIRT5 GGT7 ARMH1 E2F2 RPS6KB2 MAP2K5 MRPL43 RNF215 STK38L LOC100507462 ZNF567 DCAF12 SHFL SNAPIN
WFDC3 UCK1 CIART CHTF18 NAA80 YJU2 TRIM21 NKX3-1 NFATC4 ZNF225 BORCS7-ASMT H4C11 PIGZ ZNF419 AIG1 ZER1 GTF3C1 THEMIS2 MIR3152 PAAF1 PEX11B SEC61B GALNT6 POLE4 HELZ2
NDRG3 RBM5-AS1 ST20-AS1 BTD CDC14A IRAK1BP1 NCR3LG1 CDK11B L2HGDH MINDY1 NDUFA3 ACAD10 XRCC1 SNORA46 BRF2 BLM NIT2 FAM50B SFR1 NUDT12 MTHFS PYGL ZNF341 PDCD11 DXO
CYCS BBOF1 MRPL34 CYP2S1 SELENON HDHD5-AS1 PGM5-AS1 TAF8 TRIM65 LOC100506844 PIGH ACACA ZSCAN21 JUNB PAF1 PLCXD1 MIR3188 PHETA1 FKBP3 TECPR1 AGBL5 XAF1 POLR2H TMEM256-PLSCR3 PSMG3
ZSWIM3 RAD51B MDH1 ZNF329 RILPL2 LRFN4 NBPF3 POLR1H NBR2 WDR54 SDHAF4 MRPL11 PHF19 SH2B1 LMBR1 SP110 HEBP2 ODF2 ZNF486 ZNF331 LOC646471 NKIRAS1 LOC100289561 SLC26A6 SGSM2
ZNF429 WASHC5 BOC RPAP2 MAF THOC3 CROCCP3 SETDB1 BCL2L12 MPC1 TUBB4B GSPT2 SHLD2 KIAA0930 UQCR10 ZNF547 ZNF37A MOCS1 SLC4A1AP NRSN2 SARS2 SNORD102 ZNF506 PPME1 TUBB2A
BACE1 RPS28 CNPY4 TIPIN TMEM9 RNF135 CCL2 COL7A1 GRWD1 SLC17A5 SNORA64 ZNF573 MTIF2 NELFB MIR210 WDR31 FNDC4 ZNF790 TCEAL9 STARD5 LOC100506068 ATG9A SMIM15 IMMP2L BLOC1S5-TXNDC5
CHKB CCDC122 DCPS HAUS5 VPS33A MBD4 KATNB1 KIAA1614 DTX3L CRYL1 VSIG10 CARD10 SNORD17 CYP20A1 KCNJ14 DYNLT2 ARL6IP4 LOC441242 UQCC3 SLC27A1 ZNF213 RBBP9 SLC25A21 ZNF300 DENND2C
LOC100506023 APBB3 PEX7 TMEM161A TUT1 ZNF436-AS1 IRAK2 LOC100129794 MIR1248 FAM218A NFKBIZ ZNF684 KRTCAP2 APOBEC3D POLR2J3 HERC2 PPP1R13L KCTD18 SUOX ZC3H8 NFKBIB ZNF677 SCG5 ULBP3 PRXL2B
MRE11 MLYCD EMG1 TGIF2-RAB5IF TBCB AMDHD2 SNORD74 OLFML2B FAM3A FAHD2A AHNAK2 MIR299 TMEM91 CRELD2 SUMF1 POLRMT LY6S-AS1 CEP162 SNHG11 DCTPP1 TTC38 KIF13B UNKL SNORA2A LOC100507466
CFLAR-AS1 TRPM4 STK11IP CHMP4A SNHG20 HIGD2A MSC LOC100379224 NSMCE2 MCM10 ADIRF LOC400604 COA4 PTPDC1 PEX1 CCDC32 FLYWCH2 LOC728554 ELP1 MRPL38 TUBA1C LBX2 TCEAL4 ZNF568 FBXL6
STAG3L4 CD99P1 ANKS1A USP40 VPS45 RANGRF EME2 DRC4 MIEN1 RHOJ PEMT SEC14L1 PCDHGA9 TIMM8B FBLIM1 WRAP53 CCN5 TSC2 LPIN3 PEBP1 ZNF695 SDHAP1 UBQLN4 WDR91 POLR3G
HAGH PYCR1 AQP1 POM121C DDB2 TFPT TNFAIP2 CDK5 TMEM35B ZNF761 ATP1A1-AS1 SNORD88C MIR1278 ACTR5 MGC2752 CROT MRPS18C ZSCAN2 MIR125A HSPB2-C11orf52 ABCB8 COX5B SDHAP2 MIR411 TRIM55
RING1 ARHGAP1 TMEM141 SPA17 NSUN5 ELN HEMK1 GOLGA1 ZNF254 TMSB4X TRPT1 AP3S2 SLX1A-SULT1A3 KIF16B SNORA44 CFAP36 ZNF778 THAP1 MIR937 RPS23 PPP1R3D SQOR HYI AP5S1 ZFPM1
SCO2 ZNG1B TCIM SNORA70D LIPA COPG2 MIRLET7E ENTPD5 CIBAR1-DT C11ORF48 NALCN BPNT1 DPRXP4 CRTC2 RPAIN PCDHGA10 LOC642846 CISD1 TMEM128 AIMP1 MTRF1 H3C6 DNAJB9 SNORD50A FPGT
GSEC CDC42SE1 LOC283481 DELE1 LDLRAP1 NIPSNAP2 LOC595101 MOGS RRP7BP DDX59 LOC100130581 HSPBP1 MGARP TUBG2 TANGO6 ZNF112 ZNF28 SNORD1C POLM ZRANB2-AS1 SCARNA15 SNORD38B LRRC41 HELQ GPR75
STON1-GTF2A1L TNFRSF14 RCE1 ZSWIM4 ZNF431 MAN2B2 MIR3189 ZSCAN22 MRPL21 IFITM3 CLCN2 HINT2 SLF2 TRIM58 ESS2 ARPIN-AP3S2 COA5 PXMP4 PRELID3A DUS1L DPH2 TMEM67 SNORD110 LOC100131060 IFI44
OPHN1 NBPF15 XPO5 SLC33A2 MCRIP1 BLOC1S5 ERAL1 NAV2 MBD6 SNORD27 TFB1M THAP7 BHLHE41 SH3BP5L MRPS34 CEP76 PNPLA3 POLI H1-4 LOC147804 MRPS25 MIR4690 ZNF552 GALM GCDH
CLPB KIZ ATAD2B TYMSOS FAM76B JUN LGALS8-AS1 ABHD14B ZNF418 WNK4 CCDC169-SOHLH2 MRPL46 ST3GAL4 GLIPR1L2 MIR210HG MSRB1 UROD ARL2-SNX15 FBXO4 IGFBP6 LOC389906 ZNF420 NABP2 ZSCAN26 RAC2
NBR1 KLHL42 FBXO43 ID1 CCPG1 GUSBP4 EIF3K LYRM2 RWDD2B CHKB-CPT1B RPL9 NFATC2IP GSAP HSPB2 HSPBAP1 PRORSD1P ZNF780A LOC100133957 FMO3 DARS2 PDCL3 CPT1C MT1X PTPN6 SELENOP
GPR137B CCDC28A SNHG1 JOSD2 MIR1184-3 DUSP18 TYK2 SNORD28 NOP9 ZNF875 FRS3 STEEP1 TYRO3 ACOT8 TTTY14 ZDHHC12 ZNF287 CARF PRPF38A NOX5 MAN1B1 NEU3 TEN1 SHMT1 ZNF142
LOC391322 RNASEH2A CXCL3 ZNF229 VIPAS39 GINS3 IFIH1 ACTG1 H4C12 IFI35 ZBTB48 C1RL MYO6 GOLPH3L DDX51 RFC2 SNORD26 DPH3 TMEM18 ARHGAP32 HHEX AGER CDPF1 PPIE TAF11
TIGD2 LRRK1 LOC678655 PHPT1 VPS26B TRMO MIR550A1 ZNF276 SLC39A11 CPPED1 MIR3687 TBCK SACS ZNF786 SLC3A2 TARS3 RNF5P1 CFAP210 RAD51AP1 SNORA69 TFIP11 GUSBP11 SIDT2 INPP5K MIR663B
LARS2 ERI2 TMEM35A SCARNA6 PRKRIP1 MIR1915 PEX12 LYSMD1 SLC22A5 LOC100306951 FAM111B TEPSIN TPRG1L GUSBP5 VEGFB NTAQ1 MMAA BAP1 TFPI2 RXFP4 IFT122 POMZP3 PSENEN RASSF4 CCR10
ANGEL1 STON1 ETFDH BORCS8 NAP1L5 RAD51C ZNF343 SMIM10 H1-10 ZNF606 BYSL ZFP69 VLDLR KRABD4 CCDC163 WASF1 RBM8A CCDC7 DPY19L3 PIR-FIGF RPUSD1 CERS5 DEMA1 OVCA2 MIR4738
PCOLCE SH3BP1 TOMM6 DYNC2I2 PFAS ATXN7L2 CLPP PKMYT1 ZFP3 TOB2P1 KHDC1 ZNF283 EFCAB6 ATG16L2 INTS15 SPATA2L DTNBP1 ZNF544 ZNF510 GPHRA RABAC1 ATP5ME PAFAH2 TTF2 NIF3L1
STAG3L2 ZKSCAN7 CENPQ ZNF845 LOC284751 HYPK SWT1 ABRACL PABPC1L DNAJC30 UNC50 BANF1 FOXD2-AS1 RARRES1 CCDC22 GCC2 TTPAL DNAJB5 ARPIN EEF1AKMT3 ABITRAM MYH7B PFKFB4 ITGB8 HSDL1
IDH3B ZNF487 POM121 H4C9 PCGF6 USP35 INTS7 METTL1 CIAO3 CDC40 ISG15 ABI3BP ARSB EPS8L2 MIR99B APOBEC4 MIR3146 HECTD3 OSTM1 RACK1 NIM1K MIPEP ID3 WDR24 SNORA13
TOP6BL SNORA57 COQ7 DMAC1 RBAK-RBAKDN ACP2 MFSD8 LOC100132891 GPR137 C16orf86 ZNF570 CUL9 EGR3 CENPH RSPH3 AUNIP SNORD69 METAP1D APOBEC3B ATP6V0E2 CMC4 ZNF653 ANKRD49 ELOA
